# response to starvation

Organism: Schizosaccharomyces pombe
Source: Gene Ontology annotations
Aspect: biological process
Evidence codes: IBA biological aspect of ancestor; NAS non-traceable author statement

Any process that results in a change in state or activity of a cell or an organism (in terms of movement, secretion, enzyme production, gene expression, etc.) as a result of a starvation stimulus, deprivation of nourishment.

Genes annotated directly (6):
- atg17 (autophagy-associated protein kinase activator Atg17): involved in, NAS PMID:34499173
- hsr1 (DNA-binding transcription factor Hsr1): involved in, IBA
- atg1 (autophagy serine/threonine protein kinase Atg1): involved in, NAS PMID:34499173; IBA
- atg101 (protein Atg101): involved in, NAS PMID:34499173
- atg11 (autophagy associated protein kinase regulator Atg11): involved in, NAS PMID:34499173
- atg13 (autophagy-associated protein kinase regulatory subunit Atg13): involved in, NAS PMID:34499173

Complexes and other annotated entities (1):
- Atg1/ULK1 protein kinase complex: involved in, NAS PMID:34499173

Further genes annotated to more specific terms (43):
- atg14 (protein Atg14)
- atg5 (autophagy-associated protein Atg5)
- atg6 (beclin family protein)
- atg7 (activating enzyme Atg7p)
- atg8 (autophagy-associated protein Atg8)
- bit61 (Protor homolog, Bit61)
- cbs2 (protein kinase activator)
- cgs1 (cAMP-dependent protein kinase regulatory subunit Cgs1)
- fbp1 (fructose-1,6-bisphosphatase Fbp1)
- fio1 (Fe transporter/Cu oxidase Fio1)
- fra2 (iron-sensor Fra2)
- frp1 (Fe(3+)-chelate reductase Frp1)
- frp2 (ferric-chelate reductase Frp2)
- gcn1 (translation initiation regulator Gcn1)
- gcn2 (eIF2 alpha kinase Gcn2)
- gir2 (RWD domain-containing protein)
- gtr1 (Gtr1/RagA G protein Gtr1)
- gtr2 (RagC/D GTPase Gtr2)
- igo1 (serine/threonine protein phosphatase inhibitor Igo1)
- mip1 (WD repeat-containing protein)
- npr2 (Npr2/3 complex subunit Npr2)
- npr3 (Npr2/3 complex subunit Npr3)
- pho1 (extracellular acid phosphatase Pho1)
- pho7 (transcription factor Pho1)
- ppk18 (serine/threonine protein kinase Ppk18)
- psr1 (NLI-interacting factor-like phosphatase Psr1)
- reg1 (protein phosphatase regulatory subunit Reg1)
- sds23 (protein sds23)
- sea3 (SEA complex subunit Sea3)
- seh1 (GATOR2-SEACAT complex WD repeat subunit Seh1)
- shk1 (PAK-like kinase Shk1)
- shk2 (PAK-like kinase Shk2)
- shu1 (protein Shu1)
- sib1 (ferrichrome synthetase Sib1)
- sib2 (ornithine N5 monooxygenase)
- sin1 (MAP kinase-interacting protein Sin1)
- SPOM_SPAC25B8.09 (trans-aconitate 3-methyltransferase)
- ssp1 (calcium/calmodulin-dependent (CaMKK) protein kinase Ssp1)
- ste20 (target of rapamycin complex 2 subunit ste20)
- tor1 (TORC2 serine/threonine protein kinase Tor1)
- vps41 (HOPS complex subunit Vps41)
- wat1 (TOR complex subunit Wat1)
- yih1 (protein Yih1)

Identifier: GO:0042594
Parent terms: is a response to stress; is a response to nutrient levels
Child terms with annotated genes: cellular response to starvation (44); response to amino acid starvation (10)
